eNOS activation
Homo sapiens, miEAA, miRPathDB Reactome mature

microRNAs (23):
hsa-miR-518d-5p, hsa-miR-100-5p, hsa-miR-518e-5p, hsa-miR-5696, hsa-miR-34a-5p, hsa-miR-520c-5p, hsa-miR-378a-3p, hsa-miR-382-3p, hsa-miR-523-5p, hsa-miR-519b-5p, hsa-miR-4777-5p, hsa-miR-518f-5p, hsa-miR-664b-3p, hsa-miR-34c-5p, hsa-miR-193a-3p, hsa-miR-579-3p, hsa-miR-522-5p, hsa-miR-495-3p, hsa-miR-519c-5p, hsa-miR-4639-5p, hsa-miR-892b, hsa-miR-1261, hsa-miR-519a-5p
